Organism: Homo sapiens
Source: Probes & Drugs

Targets (6):
- ALDH1A1 (aldehyde dehydrogenase 1 family member A1): biochemical pActivity 4.6
- FTL (ferritin light chain): biochemical pActivity 4.4
- HPGD (15-hydroxyprostaglandin dehydrogenase): biochemical pActivity 4.6
- KMT2A (lysine methyltransferase 2A): biochemical pActivity 5.35
- SMN1 (survival of motor neuron 1, telomeric): biochemical pActivity 6.95
- MEN1 (menin 1): biochemical pActivity 5.35

Compound: PD229534
